Gene list: DU4475
Species: Homo sapiens
Database: Harmonizome dataset CCLE Cell Line Gene Mutation Profiles
Description: disease: ductal carcinoma (Cell Line Ontology, CLO_0002842)
Set type: cell line
Association: gene-cell line associations by mutation of gene in cell line
Measurement: gene mutation by hybrid capture sequencing

Genes (80):
ADAM17 ADAM28 ADGRG4 AKAP12 AKAP6 APC AR ASPH AURKC BCR BRAF CAD CAMK2A CDC42BPB CDK15 CDKN2A CEP43 CHD1 CLTCL1 COQ8A CREB3L2 DOCK3 ELK1 EP300 EPHA6
EPHA8 ETV1 FBN2 FGFR3 FLI1 FMN2 FZD1 GLG1 GPR119 GRIA3 GRIN2A HNF1A IL21R ILK ITGAV ITPR1 KLK7 KMT2C KSR2 LAMP1 MAML2 MAML3 MAP3K14 MAPKBP1 MLLT10
MLLT3 MSH2 MYLK NCAM1 NCOA2 NCOA4 NEK10 NFIA NPR1 NR1H2 NTRK3 PAX3 PCDH15 PGGT1B PKHD1 PLCB2 PRKCD PRKDC PSEN1 RECQL4 RPN1 SMC2 STK25 STK31 STK40
TRPS1 TTN UNC13C VEGFC ZNF423
